Cell type: Macroglial cell, Bone marrow
Species: Mus musculus
Database: CellMarker 2.0
Cell Ontology: CL:0000126
Papers: Monocytes and Monocyte-Derived Antigen-Presenting Cells Have Distinct Gene Signatures in Experimental Model of Multiple Sclerosis. Frontiers in immunology 2019 (PMID 31849962)
Tissue: Bone marrow
Condition: normal

Marker genes (6):
- Bhlhe41 (basic helix-loop-helix family, member e41): experiment (PMID 31849962)
- Gpr34 (G protein-coupled receptor 34): experiment (PMID 31849962)
- Sall1 (spalt like transcription factor 1): experiment (PMID 31849962)
- Serpine2 (serine (or cysteine) peptidase inhibitor, clade E, member 2): experiment (PMID 31849962)
- Siglech (sialic acid binding Ig-like lectin H): experiment (PMID 31849962)
- Slc2a5 (solute carrier family 2 (facilitated glucose transporter), member 5): experiment (PMID 31849962)
